Set: HEPARIN
Species: Homo sapiens
Database: Enrichr library DGIdb Drug Targets 2024
Set type: protein targets of a drug or compound
Resource: https://dgidb.org/

Genes (27):
- APOB (apolipoprotein B)
- CCL21 (C-C motif chemokine ligand 21)
- CSNK1A1 (casein kinase 1 alpha 1)
- CSNK2A1 (casein kinase 2 alpha 1)
- F10 (coagulation factor X)
- F2 (coagulation factor II, thrombin)
- FCGR3A (Fc gamma receptor IIIa)
- FCGR3B (Fc gamma receptor IIIb)
- FGF4 (fibroblast growth factor 4)
- HPSE (heparanase)
- HSPA4 (heat shock protein family A (Hsp70) member 4)
- LIPC (lipase C, hepatic type)
- NR5A1 (nuclear receptor subfamily 5 group A member 1)
- PIK3CG (phosphatidylinositol-4,5-bisphosphate 3-kinase catalytic subunit gamma)
- PLA2G2A (phospholipase A2 group IIA)
- SDC1 (syndecan 1)
- SERPINA5 (serpin family A member 5)
- SERPINC1 (serpin family C member 1)
- SLC2A4 (solute carrier family 2 member 4)
- SLPI (secretory leukocyte peptidase inhibitor)
- SRGN (serglycin)
- TFPI (tissue factor pathway inhibitor)
- TFPI2 (tissue factor pathway inhibitor 2)
- TGM2 (transglutaminase 2)
- TPSB2 (tryptase beta 2)
- UCP2 (uncoupling protein 2)
- VWF (von Willebrand factor)
